Organism: Drosophila melanogaster
Source: Gene Ontology annotations
Aspect: biological process
Evidence codes: IMP mutant phenotype

Genes annotated directly (6):
- asp (abnormal spindle): involved in, IMP PMID:15242765
- Lis-1 (Lissencephaly-1): involved in, IMP PMID:10498683
- MESR4 (Misexpression suppressor of ras 4): involved in, IMP PMID:27280787
- otu (ovarian tumor): involved in, IMP PMID:11287191
- ranshi (ranshi): involved in, IMP PMID:20045686
- Rbfox1 (RNA-binding Fox protein 1): involved in, IMP PMID:26954550

Further genes annotated to more specific terms (26):
- Dhc64C (Dynein heavy chain 64C)
- dap (dacapo)
- pasha (partner of drosha)
- piwi (P-element induced wimpy testis)
- spn-D (spindle D)
- Dcr-1 (Dicer-1)
- tsu (tsunagi)
- spn-E (spindle E)
- egl (egalitarian)
- drosha (drosha)
- mus301 (mutagen-sensitive 301)
- 14-3-3zeta (14-3-3zeta)
- cpa (capping protein alpha)
- alpha-Spec (alpha Spectrin)
- 14-3-3epsilon (14-3-3epsilon)
- Fmr1 (Fragile X messenger ribonucleoprotein 1)
- spn-A (spindle A)
- baz (bazooka)
- par-1 (par-1)
- AGO1 (Argonaute-1)
- aPKC (atypical protein kinase C)
- nudE (nudE)
- enc (encore)
- spn-B (spindle B)
- hts (hu li tai shao)
- BicD (Bicaudal D)

GO term: germarium-derived oocyte differentiation
The process in which one relatively unspecialized immature cystocyte of the germ-line cyst in the germarium acquires the specialized features of an oocyte. An example of this process can be found in Drosophila melanogaster.
Identifier: GO:0030706
Parent terms: is a oocyte differentiation; part of germarium-derived egg chamber formation
Child terms with annotated genes: germarium-derived oocyte fate determination (27)
